# regulation of T cell tolerance induction

Organism: Homo sapiens
Source: Gene Ontology annotations
Aspect: biological process
Evidence codes: IBA biological aspect of ancestor; IMP mutant phenotype

Any process that modulates the frequency, rate, or extent of T cell tolerance induction.

Genes annotated directly (1):
- IL2RA (interleukin 2 receptor subunit alpha): involved in, IMP PMID:23416241; IBA

Further genes annotated to more specific terms (11):
- BTLA (B and T lymphocyte associated)
- CLC (Charcot-Leyden crystal galectin)
- FOXP3 (forkhead box P3)
- HLA-B (major histocompatibility complex, class I, B)
- HLA-G (major histocompatibility complex, class I, G)
- LILRB2 (leukocyte immunoglobulin like receptor B2)
- LILRB4 (leukocyte immunoglobulin like receptor B4)
- NR5A2 (nuclear receptor subfamily 5 group A member 2)
- PHLPP1 (PH domain and leucine rich repeat protein phosphatase 1)
- TGFBR2 (transforming growth factor beta receptor 2)
- TNFRSF14 (TNF receptor superfamily member 14)

Identifier: GO:0002664
Synonyms: regulation of T lymphocyte tolerance induction; regulation of T-cell tolerance induction; regulation of T-lymphocyte tolerance induction
Parent terms: is a regulation of tolerance induction
Regulates: regulates T cell tolerance induction
Child terms with annotated genes: positive regulation of T cell tolerance induction (5); regulation of T cell anergy (6); regulation of peripheral T cell tolerance induction (2)
